Organism: Homo sapiens
Source: DisGeNET, all sources
Class: Congenital Abnormality

Score 0.1 to 0.3 (23):
CHN1 FANCA FANCC FANCD2 FANCE FANCB FGF10 FGFR3 FGFR2 FLNB GLI3 TBX3 ZIC3 RECQL4 MAFB RBM8A SF3B4 DONSON SALL4 LMBR1 COL25A1 GNRHR2 ESCO2

Score below 0.1, mostly text-mined (1):
F10

Disease: Absent radius
UMLS: C1405984
